Organism: Homo sapiens
Source: miEAA, GO Annotations indirect mature

microRNAs (78):
- hsa-let-7a-5p
- hsa-miR-1225-3p
- hsa-miR-1225-5p
- hsa-miR-1229-5p
- hsa-miR-1253
- hsa-miR-125b-5p
- hsa-miR-128-3p
- hsa-miR-129-1-3p
- hsa-miR-129-2-3p
- hsa-miR-1301-3p
- hsa-miR-1303
- hsa-miR-130a-3p
- hsa-miR-130b-3p
- hsa-miR-149-5p
- hsa-miR-193b-3p
- hsa-miR-21-5p
- hsa-miR-216b-5p
- hsa-miR-221-5p
- hsa-miR-223-3p
- hsa-miR-301a-3p
- hsa-miR-301b-3p
- hsa-miR-302a-3p
- hsa-miR-302b-3p
- hsa-miR-302c-3p
- hsa-miR-302d-3p
- hsa-miR-302e
- hsa-miR-30b-5p
- hsa-miR-31-5p
- hsa-miR-3123
- hsa-miR-3128
- hsa-miR-3189-3p
- hsa-miR-335-5p
- hsa-miR-339-5p
- hsa-miR-3529-5p
- hsa-miR-365a-5p
- hsa-miR-365b-5p
- hsa-miR-3666
- hsa-miR-372-3p
- hsa-miR-373-3p
- hsa-miR-375-3p
- hsa-miR-379-5p
- hsa-miR-3925-5p
- hsa-miR-4295
- hsa-miR-4451
- hsa-miR-4475
- hsa-miR-4536-5p
- hsa-miR-454-3p
- hsa-miR-4650-3p
- hsa-miR-4670-3p
- hsa-miR-4687-5p
- hsa-miR-4696
- hsa-miR-4775
- hsa-miR-4799-5p
- hsa-miR-484
- hsa-miR-519a-3p
- hsa-miR-519b-3p
- hsa-miR-519c-3p
- hsa-miR-520a-3p
- hsa-miR-520b-3p
- hsa-miR-520c-3p
- hsa-miR-520d-3p
- hsa-miR-520e-3p
- hsa-miR-555
- hsa-miR-577
- hsa-miR-580-3p
- hsa-miR-6077
- hsa-miR-6079
- hsa-miR-615-3p
- hsa-miR-619-3p
- hsa-miR-6770-5p
- hsa-miR-6779-3p
- hsa-miR-6809-5p
- hsa-miR-7-5p
- hsa-miR-708-5p
- hsa-miR-7851-3p
- hsa-miR-8073
- hsa-miR-874-3p
- hsa-miR-93-3p

microRNA set: NAD+-histone H3S10 serine ADP-ribosyltransferase activity (GO:0140817)
